Organism: Homo sapiens
Source: miEAA, TransmiR Transcription factors precursor

microRNAs (2):
hsa-mir-590, hsa-mir-7-1

microRNA set: ILF3
